RNA transmembrane transporter activity
Canis lupus familiaris, Gene Ontology annotations

Enables the transfer of RNA, ribonucleic acid, from one side of a membrane to the other.

Identifier: GO:0051033
Parent terms: is a nucleic acid transmembrane transporter activity
Aspect: molecular function
Evidence codes: IBA biological aspect of ancestor; IEA electronic annotation

Genes annotated directly (2):
- SIDT1 (SID1 transmembrane family member 1): enables, IBA; IEA
- SIDT2 (SID1 transmembrane family member 2): enables, IEA
